# Respiratory system_CT1_alveolar macrophage proliferating

Organism: Homo sapiens
Source: Harmonizome dataset HuBMAP ASCT+B Annotations
Set type: cell type
Association: gene-cell type associations from curated genetic association studies
Measurement: association by various assays and literature curation

Genes (12):
CORO1A, CDK1, CD163, MARCO, CYP27A1, SIGLEC1, PPARG, PTPRC, CD53, MRC1, FABP4, CD68

Link: http://purl.obolibrary.org/obo/CL_0000583
